TG(20:0/22:5(7Z,10Z,13Z,16Z,19Z)/18:4(6Z,9Z,12Z,15Z))
Homo sapiens, Harmonizome dataset HMDB Metabolites of Enzymes

Link: http://www.hmdb.ca/metabolites/HMDB46199
Set type: metabolite
Association: protein-metabolite associations by manual literature curation
Measurement: association by literature curation

Genes (34):
- APOA1 (apolipoprotein A1)
- APOA4 (apolipoprotein A4)
- APOA5 (apolipoprotein A5)
- APOB (apolipoprotein B)
- APOC3 (apolipoprotein C3)
- APOE (apolipoprotein E)
- CD36 (CD36 molecule (CD36 blood group))
- CEL (carboxyl ester lipase)
- CES1 (carboxylesterase 1)
- CETP (cholesteryl ester transfer protein)
- CPT1A (carnitine palmitoyltransferase 1A)
- CPT1B (carnitine palmitoyltransferase 1B)
- CPT2 (carnitine palmitoyltransferase 2)
- DGAT1 (diacylglycerol O-acyltransferase 1)
- DGAT2 (diacylglycerol O-acyltransferase 2)
- LIPA (lipase A, lysosomal acid type)
- LIPC (lipase C, hepatic type)
- LIPE (lipase E, hormone sensitive type)
- LIPF (lipase F, gastric type)
- LIPG (lipase G, endothelial type)
- LPL (lipoprotein lipase)
- MGLL (monoglyceride lipase)
- MOGAT1 (monoacylglycerol O-acyltransferase 1)
- MOGAT2 (monoacylglycerol O-acyltransferase 2)
- MOGAT3 (monoacylglycerol O-acyltransferase 3)
- MTTP (microsomal triglyceride transfer protein)
- P4HB (prolyl 4-hydroxylase subunit beta)
- PLB1 (phospholipase B1)
- PNLIP (pancreatic lipase)
- PNLIPRP1 (pancreatic lipase related protein 1)
- PNLIPRP2 (pancreatic lipase related protein 2 (gene/pseudogene))
- PNPLA3 (patatin like domain 3, 1-acylglycerol-3-phosphate O-acyltransferase)
- PNPLA4 (patatin like domain 4, phospholipase and triacylglycerol lipase)
- SLC27A1 (solute carrier family 27 member 1)
